TIF6
Saccharomyces cerevisiae, YeastEnrichr library PPI Hubs BioGRID 2018

Set type: interaction partners of the named gene

Genes (126):
DHH1, HIS3, NIP1, HSP104, SSB2, SSA2, VAM6, HAP2, DNL4, DIA2, ARB1, LSM8, ULP2, RSA4, RPC82, CBF5, NOP16, YOR289W, BUD20, NOP2, ALB1, TEF2, HHT1, RPA135, ARX1,
RLP7, ERB1, TAF12, HSP82, LOC1, SPB1, NOC2, SBP1, HSC82, IPI3, RPL10, PAB1, TAF9, TEF1, LSG1, RPL9A, NOP58, GLC7, REI1, ORC1, NMD3, NUG1, RPL8B, RPF2, TIF6,
REH1, RPL7A, NOP1, NSA1, RRP17, RPL3, SSE1, RPL4B, NOC4, PUF6, TIF4631, GIS2, SPB4, NOP15, UBP3, RPL16A, VIR1, YTM1, HRR25, MAK11, RVB1, SSF1, HAS1, CKA1, RIX1,
RPL15A, NOP7, LHP1, NSA2, RRP15, RPL24A, RPL13B, SDA1, HHT2, CIC1, DSN1, MRT4, MMS22, RPL7B, RPL19A, RRP1, DBP10, NOP6, NOP13, YOR192C-C, DRS1, RRP5, NOG1, SAM50, RPG1,
ULS1, PTC5, TOM1, MAK21, CRM1, RPL8A, PRT1, RLP24, RPL2A, RPL23A, HSP60, YVH1, NOG2, SSB1, SQT1, HRK1, APM1, RPP0, BRX1, NOC3, CCL1, SSA1, RPL5, HDA1, RPF1,
RPL18A
